Organism: Homo sapiens
Source: miEAA, NPInter mature

microRNAs (32):
hsa-miR-367-3p, hsa-miR-28-3p, hsa-miR-378h, hsa-miR-613, hsa-miR-520a-5p, hsa-miR-302a-3p, hsa-miR-25-3p, hsa-miR-378a-5p, hsa-miR-520f-3p, hsa-miR-4676-3p, hsa-miR-363-5p, hsa-miR-520e-3p, hsa-miR-9-5p, hsa-miR-378e, hsa-miR-378f, hsa-miR-92b-3p, hsa-miR-452-3p, hsa-miR-302d-3p, hsa-miR-670-5p, hsa-miR-520c-3p, hsa-miR-378c, hsa-miR-378d, hsa-miR-373-3p, hsa-miR-378b, hsa-miR-520b-3p,
hsa-miR-520d-5p, hsa-miR-92a-1-5p, hsa-miR-526b-3p, hsa-miR-422a, hsa-miR-378i, hsa-miR-302b-3p, hsa-miR-892c-3p

microRNA set: NONHSAG034177
